Brevundimonas vesicularis: curated Gene Ontology annotations
Source: UniProt-GOA
Evidence codes: ISS sequence or structural similarity

L-malate dehydrogenase (NAD+) activity (molecular function, GO:0030060)
- mdh (Malate dehydrogenase): enables, ISS
